Gene list: maf
Organism: Homo sapiens
Source: Harmonizome dataset GeneRIF Biological Term Annotations
Set type: biological term
Association: gene-biological term associations from literature-supported statements describing functions of genes
Measurement: association by literature curation
v-maf avian musculoaponeurotic fibrosarcoma oncogene homolog. The protein encoded by this gene is a DNA-binding, leucine zipper-containing transcription factor that acts as a homodimer or as a heterodimer. Depending on the binding site and binding partner, the encoded protein can be a transcriptional activator or repressor. This protein plays a role in the regulation of several cellular processes, including embryonic lens fiber cell development, increased T-cell susceptibility to apoptosis, and chondrocyte terminal differentiation. Defects in this gene are a cause of juvenile-onset pulverulent cataract as well as congenital cerulean cataract 4 (CCA4). Two transcript variants encoding different isoforms have been found for this gene. [provided by RefSeq, Jan 2010] (NCBI Entrez Gene Database, 4094)

Genes (29):
NF1, MAF, TMEM18, NFE2L2, MAFK, MAFG, NRAS, MTCH2, MAT2A, NEGR1, PDX1, MC4R, PTER, BCL6, MAFF, NPC1, MAFA, CETP, APOE, BACH1, MAFB, NFE2, HMOX1, ANPEP, ABCA4,
BDNF, IRF6, FTO, MTOR
